Organism: Homo sapiens
Source: ChEA3 tissue library, breast
Content: genes co-expressed with the factor in samples of this tissue

Co-expressed genes (300):
ME2, RP11-694O4.1, WIPF3, LMOD3, TTC28, RP11-356M20.2, ASB15, UBE2W, NEGR1, PLCE1, MLLT3, NR6A1, FOXP1, P2RY11, BRICD5, GTF2IP13, RNF168, VTI1BP1, WIPF2, PPARA, NTNG1, CADPS, PCDHGA10, HOXC8, SLC2A4,
TPH1, GPR62, CCR10, PHKG1, AC013470.8, GPM6A, RP11-255B23.1, AC243587.1, HMGN2P5, FGF12, TREH, TIMM13, EML6, C5orf63, SYCE1L, RAB41, RP11-953B20.2, CCNI2, RP11-315D16.2, HMGN5, JMJD8, GPATCH4, RP11-641D5.1, RP4-569D19.5, CISD3,
FUZ, ASLP1, RP11-154D6.2, RP11-529J17.3, HOXC6, BLOC1S1, POLR2L, SHOX, BICC1, TEN1-CDK3, HSPA4, FAM184B, RP11-229P13.2, DGCR6, LY6K, ZC3H18, PET117, FAM107A, FGF8, RP11-734E19.1, ZNF26, MAMDC4, RP11-64B16.2, RAD9A, GTF2H5,
SKIL, TMEM223, CTD-2192J16.22, CTC-534B23.1, PLD5, RPL23AP65, SUDS3P1, ECI1, RP3-399J4.2, RNASEK-C17orf49, CCDC107, CBARP, FOXH1, BAIAP3, FRG1DP, UQCC3, CD47, ANK3, MMP24, CRB1, MRTO4, CDHR2, Z97634.3, RP11-58A17.2, DNASE1,
GS1-257G1.1, RP11-24B13.2, SRA1, PET100, AC009950.1, SIL1, NPRL3, MXD3, HMGN2P20, RPL23AP31, CCDC74BP1, NDUFA3, RPL23AP38, RP11-345J4.5, HNRNPA1P54, POLR1G, AC004386.4, RP11-155G14.1, SLC60A2P1, RPL12P36, GDPGP1, THAP3, DOC2A, RP11-488C13.1, RPL31P11,
ZC3H8, RP11-324H7.1, YIPF2, PRKAR2A, SLC4A1APP1, SFSWAP, HMGN1P38, CPEB1, PTCD1, ARHGAP19-SLIT1, SRSF6, ALKBH7, CATSPERH, NFATC2IP, C1orf35, PLIN3, UBXN11, PHLDA3, SLC25A11, ZFPM1, RNF187, JMJD4, EIF5AL1, LPAR4, SPATA4,
RP11-542C16.2, TFDP2, ELOB, RSPH9, RBM25, LYRM1, ZNRD2, RBM22P2, RP11-179A10.2, MAVS, EYA1, MPHOSPH8, CABP7, SCYL3, MIDEAS, CTC-479C5.12, FKBP14, CASP6, GS1-393G12.13, MRPS11, KLHL34, NEDD4L, NEK8, RP4-583P15.15, GARIN2,
FDX2, RP11-480O10.2, UPF3AP2, MGMT, NENF, SNF8, THTPA, SOX12, WDR55, LRRC8E, PIGM, ACVR2A, TNRC6B, GOLGA2P10, DNAJC17, GFER, PLD4, PERM1, SIX3, SNX22, PRRT2, CTU1, TRAPPC5, BORCS7, ZBTB7A,
SNX17, IK, RP4-775C13.1, SINHCAFP3, MAPK12, RNF24, ANKS1B, RP11-72K17.2, B3GAT2, RPL12P28, BCKDK, FCF1P2, ATG12, SLC25A37, ZFP91-CNTF, DGAT1, CHCHD5, RP11-468E2.4, GRIN3B, RAD17P1, NUDT17, DRC12, CNTLN, CHMP3, C8orf82,
CDH6, LENG1, PHAX, LSMEM2, NUDT22, THG1L, LAS1L, PPT2-EGFL8, PXMP2, GTF2IRD1P1, CORT, ERICH1, MED19, RPS7P8, USP42, RIC3, PAGR1, SURF6, MCAT, RAD54L2, SMIM11, DDX56, RP5-928E24.4, GOLM2, TWIST1,
ECE2, MMAB, PARP1P1, SNRPCP3, RP11-628J14.1, GADD45GIP1, RAB29, BTBD7P1, PLEKHA3, ASL, DENND6B, KNOP1, DKC1, LTC4S, ORMDL2, SLC24A2, IL10RB, MRPS17P3, OSBPL6, SNX8, C21orf58, AC018892.8, AC009237.4, HSPE1P22, TTF1,
TMEM120A, CCDC137, CHAF1A, AK1, C14orf39, RP11-228M15.1, USP9YP35, XRCC1, EME1, ZNF736P11Y, RPS14P4, SPOUT1, HMGN2P9, POFUT4, SMARCD3, EMILIN3, DIXDC1, BRD9P2, NMT1, MRM2, RAB11FIP3, RP11-38O23.4, C12orf43, CDCA4P4, ING2

Transcription factor: HOXC9 (homeobox C9)
